Organism: Caenorhabditis elegans
Source: WormEnrichr library GO Molecular Function GeneRIF Predicted zscore
Set type: genes predicted for the term from their co-expression with genes already linked to it

Genes (200):
C02F5.12, shw-1, ptp-3, cest-19, ceh-58, unc-94, B0041.8, daf-1, nhr-138, clh-2, F25H9.2, madd-2, unc-1, madd-4, Y97E10AR.1, T28B11.1, scpl-3, C05C10.5, lst-1, ppm-1.H, C35E7.4, ZK287.1, zfp-1, Y106G6G.2, C27F2.9,
exc-7, exoc-7, unc-10, Y43F8C.3, C29H12.6, vab-3, nrx-1, F28E10.1, gid-1, unc-41, W03G11.4, F47D12.9, R04E5.8, kbrl-1, pir-2, Y55F3AM.9, C56A3.4, K05F1.6, jnk-1, unc-2, lad-2, trk-1, lim-4, gpb-1, rgs-1,
syd-1, ubc-17, T25B9.8, kvs-2, pde-1, nfyc-1, agt-2, unc-69, olrn-1, unc-18, C35E7.2, T10D4.6, F53H4.4, egl-30, C17H11.2, lgc-39, ida-1, W05H9.2, T14B4.8, egrh-1, tol-1, pqn-51, dvc-1, let-607, mig-10,
hda-6, ztf-3, daf-3, R05D3.8, daf-5, lsy-22, trp-2, sul-2, lsy-12, dop-5, ags-3, mfsd-6, plx-2, ptp-1, sto-4, hpk-1, F10E7.9, F30A10.3, zer-1, F21C10.3, mvb-12, pde-3, jip-1, F54C9.7, miz-1,
unc-108, pkc-1, T14B1.1, C33A11.2, bug-1, nhr-4, nhr-71, cah-6, ldb-1, M03C11.1, inx-7, dpy-21, zfh-2, mbk-2, T13A10.2, F25B5.6, drap-1, dmd-9, F54E4.3, nlr-1, mab-20, fmil-1, nrsn-1, cls-3, ftt-2,
nhl-3, Y57G11C.33, C03H5.6, F48A11.4, frm-3, unc-79, ceh-6, ptl-1, mapk-15, jmjd-2, C14A11.9, rgs-6, cdka-1, peli-1, cpna-5, rnp-1, rde-10, nhr-46, rbf-1, aex-3, nhr-1, aap-1, T10B5.4, hlh-30, zag-1,
dsh-1, atg-13, let-92, nhr-20, lin-59, rgs-5, F35A5.8, epc-1, daf-19, K09F5.6, scd-1, cic-1, Y52B11A.4, tbc-8, fath-1, baz-2, F10D7.5, dyn-1, lag-1, F38B7.3, nca-2, ccb-1, ndrr-2, pqn-21, T09B9.1,
qui-1, sol-1, ark-1, ehs-1, nhr-32, unc-103, snx-27, M02E1.1, F52D10.2, F33G12.6, ubc-6, bath-39, cdc-14, H14A12.3, K10C3.4, grk-1, Y73F8A.5, unc-86, Y54G2A.26, F53C3.5, let-526, C05E11.3, sor-1, glc-3, frm-8

Gene list: protein serine/threonine phosphatase activity (GO:0004722)
